Organism: Caenorhabditis elegans
Source: Gene Ontology annotations
Aspect: biological process
Evidence codes: IBA biological aspect of ancestor

Genes annotated directly (1):
- mtrr-1 (Methionine synthase reductase): involved in, IBA

Further genes annotated to more specific terms (12):
K07E1.1, B0228.7, ahcy-1, cth-1, ZC373.5, F58H1.3, C01G10.9, nhr-114, cth-2, T01D1.4, cbl-1, F42F12.4

GO term: homocysteine metabolic process
The chemical reactions and pathways involving homocysteine, the amino acid alpha-amino-gamma-mercaptobutanoic acid. Homocysteine is an important intermediate in the metabolic reactions of its S-methyl derivative, methionine.
Identifier: GO:0050667
Synonyms: Hcy metabolic process; Hcy metabolism; homocysteine metabolism
Parent terms: is a sulfur amino acid metabolic process; is a non-proteinogenic amino acid metabolic process
Child terms with annotated genes: transsulfuration (3); L-methionine cycle (9)
